Gene list: HP_TRACHEOMALACIA
Species: Homo sapiens
Database: MSigDB 2026.2.Hs, Human Phenotype Ontology
Description: Tracheomalacia
Exact source: HP:0002779

Members (55):
SOX9 HRAS FLNA EHMT1 ERF DCHS1 KMT2C RAB3GAP2 MYRF RBSN POLR1A SETD2 ZNF699 PRRX1 PAX3 ORC6 POLG ORC4 RAC1 FGFR2 FAT4 RNU5B-1 AMER1 SLC26A2 RPL5
TRRAP HDAC4 B3GALT6 ADAMTSL2 COL2A1 IDS AFF4 RALGAPA1 EMC1 TONSL ESAM FBN1 SCUBE3 CHD6 LTBP4 AHDC1 USP9X SNRPB KIF22 TRIM2 WDR26 LTBP3 GMNN MYCN BMPER
RAP1B PTBP1 MID1 FLNB HK1
